transcription elongation by RNA polymerase II
Candida tropicalis MYA-3404, Gene Ontology annotations

The extension of an RNA molecule after transcription pausing and promoter clearance at an RNA polymerase II promoter by the addition of ribonucleotides catalyzed by RNA polymerase II.

Identifier: GO:0006368
Synonyms: RNA elongation from Pol II promoter; transcription elongation by RNA polymerase II promoter; transcription elongation from RNA polymerase II promoter
Parent terms: is a DNA-templated transcription elongation; part of transcription by RNA polymerase II
Aspect: biological process
Evidence codes: IEA electronic annotation

Genes annotated directly (2):
- CDC68 (chromatin-remodeling protein): acts upstream of or within, IEA
- SPT6 (chromatin-remodeling histone chaperone): acts upstream of or within, IEA
